# Zhx2 (zinc fingers and homeoboxes 2)

Organism: Mus musculus
Source: DoRothEA, low-confidence levels D and E
Confidence scale: A (highest, curated) to E (lowest, predicted from motifs or co-expression)

Confidence D, negative mode of regulation (478):
Gpx4 Fn1 Aldoa Mical3 Ano7 Hnrnpl Foxo3 Bzw1 Krt8 Tbc1d14 Bsg H6pd Chd9 Nrsn2 Jmjd1c Ccnjl Entpd1 Dnmt3a Sptbn1 Qtgal Tbcd Acyp2 Ehmt1 Fzd5 Mcf2l
Ptp4a1 Fancc Sec14l1 Kdm6b Stc2 Aldoart1 Patz1 Serpinb6b Decr2 Npm2 Prpf31 Rtkn Stt3b Pcf11 Epas1 Mapk13 Slc3a2 Isca1 Rara Tle5 Tlnrd1 Cenpt Prkcz Ldlr Foxn2
Rev1 Tubb4b Tcaf1 Arsg Wbp1 Arid3a Klf11 Gprc5c Pknox1 Abcc3 Arhgef17 Vps28 Pdk1 Sub1 Cdc42ep4 Mcrip2 Lamb1 Pim3 Shh Zfp398 Dlc1 Nadk Mier1 Plin2 Mxra8
Ascl2 Serpinb6a Mgrn1 Myh10 Spag9 Sytl1 Abl1 F12 Unc13d Pik3r1 Isoc2a Jade2 Hnrnpf Dido1 Tns3 Zfp276 Pld1 Wbp2 Tmem134 Arid1b Smad7 Ccna2 Zfp503 Brd4 Gpbp1l1
Egln3 Srsf11 Rnh1 Srsf5 Nrl Lsr Cirbp Ccdc57 Synj2 Hsp90ab1 Hmgb1 Arsa Cdc42ep1 Ankrd11 Traf7 Rrbp1 Ntmt1 Ehd1 Ubc Fgd4 Fn3k Greb1 Actb Exoc3l4 Hivep2
Ndrg1 Txnrd1 Zbtb1 Fam177a Parn Ngly1 Hdlbp Adcy7 Mga Msrb1 Hdac7 LTO1 Hsp90b1 Adss1 Peg12 Dctpp1 Mnt Rph3al Epha2 Mfsd11 Nfkbia Slc16a3 Ndufaf6 Mettl21a Cbx4
Gpr137 Fam13a Traf2 Cdk10 Zfp692 Hspa8 Ctdsp2 Trp53bp2 Ctsb Nol4l Arpc1b Efna1 Gna11 Usp25 Midn Yy1 Cplx2 Zfp395 Sectm1b Kansl1 Trappc12 Vamp5 Isoc2b Kdm2b Timm17b
Sbno2 St6gal1 Ing5 Repin1 Zbtb14 Esrp2 Dnmt1 Hsf4 Ptpa Ywhaz Ttll4 Nup210 Tfeb Sh3yl1 Osbp2 Ccne1 Ivd Madcam1 Satb2 Get4 Esyt2 Osbpl9 Sptan1 Icam1 Tcf25
Kdm6a Brd2 Ahcy Bcl6 Mkks Ncor2 Vegfa Hdac5 Bhlhe40 Klhl21 Phyh Spg7 Itpka Ormdl3 Cd7 Slc27a5 Hgsnat Sh3gl1 Serpinb6e Zbtb35 Garnl3 Srsf6 Galk2 Gper1 Lmna
Dazap1 Vat1 Kat6b Elf2 Comt Hnf1b Acin1 Ell Gsdmd Aspscr1 Comtd1 Prkaa1 Ptma Serpinb6c Acly Srrm1 Zfp518a Scnn1a Ttc7 Serpinf1 Lmf1 Gng4 Eri2 Smg6 Stx1b
Osgin1 Stk35 Ptbp1 Sectm1a Agap1 Trim47 Sdc1 Rho Jup Hook2 Scap Tbcb Dpy19l3 Dok1 Foxa1 Sod2 Plec Tbx2 Nr2f6 Ccnd1 Rnf220 Gramd1a Atp5f1d Srebf1 Neil1
Gatad2a Plk3 Dock6 Asah1 Slc23a2 Msi2 Pipox Sdr39u1 Serpinb1b Parp10 Atf7ip Bcor C3 Kifc3 Trim65 Ajuba Igf2r Sp3 Ube2d3 Ppp1r3g Chp1 Tns2 Mad1l1 Siah1a Zfp74
Trim41 Sema4c Epcam Syncrip Dnajb1 Axin2 Wdr18 Siah1b Zfp36l1 Abca7 Abhd12 Sesn1 Tob1 Nfe2l2 Etv4 Sec14l4 Por Fbf1 Pde9a Khk Serpinb6d Lgals8 Phldb1 Pank4 Srcin1
Trib1 Ttyh3 Ist1 Cdkn1a Nucleolin Stmn3 Rab11fip3 Cfdp1 Acvr2a Foxk2 Zfp839 Fam193a Isg15 Spag1 Erbb3 Pacsin2 Aprt Slc43a2 Prkar1a Pcbp1 Cuedc1 Zbtb46 Prpf40b Fam177a2 Il1r1
Ctdsp1 Fstl3 Src Tgfbr3l Rad9a Vgll4 Madd Golim4 Tmem9 Lasp1 Slc25a12 Irf2bp1 Map1lc3b Ncoa4 Kcnab2 Itgb2 Med15 Myo1c Nfic Dnm2 Sqstm1 Ampd3 Cyb5a Cyb561 Whrn
Coro1c Arid1a Tfap4 Pkmyt1 Bcar1 Baiap2 Prdm16 Aldoart2 Ppcdc Nxn Zfp367 Myorg Cyb5r3 Frat1 Hpcal1 Tcea2 Prkaca Isyna1 Zfp263 Sfi1 Tom1 Nfil3 Insm2 Actg1 Ncoa7
Nthl1 Wdr59 B3gnt2 Psmc5 Obsl1 Map3k8 Klf10 Spag4 Atg4b Ppp1r3e Tmem120b Armc5 Id2 Sowaha Gdf15 Rhof Cog1 Slc66a2 Snx8 Sstr5 Mfsd6 Kiss1r Lzts3 Zfp580 Zfp30
Foxa2 Cyp2w1 Tmc6 Septin9 Serpinb1a Zfp213 Acd Bcar3 AK157302 Mrpl28 Ftsj3 Sh3d19 Diaph1 Slco4a1 Pkp3 Nr4a1 Zbtb38 Usp39 Sh3bp4 Dcun1d4 Vwce Rora Adra1d Per1 Odad1
Tada2b Afp Ski Clic1 Serpinb1c Fgfr3 Wrap53 Anp32b Dgkq Plekhg2 Igf2bp1 Zfp280d Arhgap27 Zbtb4 L3mbtl1 Sphk1 Mxi1 Ccsap Adap1 Hnf1a Gse1 Gnas Fkbp5 Tex9 Pygb
Dhx30 Arhgef16 Ppp6r3
